# TFIIIC-class transcription factor complex binding

Organism: Homo sapiens
Source: Gene Ontology annotations
Aspect: molecular function
Evidence codes: IDA direct assay

Binding to a general RNA polymerase III transcription factor belonging to the TFIIC complex, one of the factors involved in formation of the preinitiation complex (PIC) by RNA polymerase III.

Genes annotated directly (1):
- MTOR (mechanistic target of rapamycin kinase): enables, IDA PMID:20543138

Identifier: GO:0001156
Synonyms: TFIIIC-class transcription factor binding
Parent terms: is a RNA polymerase III general transcription initiation factor binding
